Set: PMC2998292__F1
Species: Homo sapiens
Database: Harmonizome dataset PFOCR Pathway Figure Associations 2023
Description: Estrogen and Tamoxifen Metabolic Pathways depicted at the genomic level (Pathway Figure Optical Character Recognition, )
Study: PMC2998292
Link: https://pfocr.wikipathways.org/figures/PMC2998292__F1.html
Set type: pathway

Genes (12):
- CYP2D6 (cytochrome P450 family 2 subfamily D member 6 (gene/pseudogene))
- CYP1B1 (cytochrome P450 family 1 subfamily B member 1)
- CYP3A4 (cytochrome P450 family 3 subfamily A member 4)
- ESR2 (estrogen receptor 2)
- PGR (progesterone receptor)
- CYP2B6 (cytochrome P450 family 2 subfamily B member 6)
- CYP17A1 (cytochrome P450 family 17 subfamily A member 1)
- CYP2C19 (cytochrome P450 family 2 subfamily C member 19)
- COMT (catechol-O-methyltransferase)
- CYP19A1 (cytochrome P450 family 19 subfamily A member 1)
- CYP2C9 (cytochrome P450 family 2 subfamily C member 9)
- ESR1 (estrogen receptor 1)
